# PTBP3

Organism: Homo sapiens
Source: Harmonizome dataset NURSA Protein-Protein Interactions
Set type: interacting protein
Association: protein-protein associations by co-occurrence of proteins in complexes recovered using IP-MS
Measurement: protein complex by immuno-precipitation followed by mass spectrometry

polypyrimidine tract binding protein 3. The protein encoded by this gene binds RNA and is a regulator of cell differentiation. The encoded protein preferentially binds to poly(G) and poly(U) sequences in vitro. Several transcript variants encoding different isoforms have been found for this gene. [provided by RefSeq, Oct 2011] (NCBI Entrez Gene Database, 9991)

Genes (7):
- METTL3 (methyltransferase 3, N6-adenosine-methyltransferase complex catalytic subunit)
- UBQLN1 (ubiquilin 1)
- EXOSC3 (exosome component 3)
- NFYA (nuclear transcription factor Y subunit alpha)
- RBM26 (RNA binding motif protein 26)
- H2BC3 (H2B clustered histone 3)
- MYL12B (myosin light chain 12B)

Link: http://www.ncbi.nlm.nih.gov/gene/9991
